# Retrograde transport at the Trans-Golgi-Network

Organism: Homo sapiens
Source: miEAA, miRPathDB Reactome mature

microRNAs (1):
- hsa-miR-186-5p
